Gene list: GOMF_FATTY_ALDEHYDE_DEHYDROGENASE_NADPLUS_ACTIVITY
Species: Homo sapiens
Database: MSigDB 2026.2.Hs, GO molecular function
Description: fatty aldehyde dehydrogenase (NAD+) activity
Exact source: GO:0102673

Members (11):
ALDH1B1, ADH4, ALDH9A1, ADH5, ALDH3A1, ALDH3A2, ALDH1A1, ALDH3B2, ALDH2, ALDH7A1, ALDH3B1
